microRNA set: atrial septum secundum morphogenesis (GO:0003290)
Species: Homo sapiens
Database: miEAA, GO Annotations indirect mature

microRNAs (5):
hsa-miR-200b-3p, hsa-miR-1-3p, hsa-miR-200c-3p, hsa-miR-34a-5p, hsa-miR-26b-5p
